Organism: Saccharomyces cerevisiae S288C
Source: Gene Ontology annotations
Aspect: molecular function
Evidence codes: IDA direct assay; IEA electronic annotation; IMP mutant phenotype

Genes annotated directly (1):
- DUG1: enables, IDA PMID:19346245; IMP PMID:19346245; IEA

GO term: metallodipeptidase activity
Catalysis of the hydrolysis of a dipeptide by a mechanism in which water acts as a nucleophile, one or two metal ions hold the water molecule in place, and charged amino acid side chains are ligands for the metal ions.
Identifier: GO:0070573
Synonyms: metallo-exo-dipeptidase activity; metalloexodipeptidase activity
Parent terms: is a metalloexopeptidase activity; is a dipeptidase activity
